Organism: Rattus norvegicus
Source: Alliance of Genome Resources disease annotations
Evidence codes: IEA electronic annotation

Associated genes (1):
- Lcp2 (lymphocyte cytosolic protein 2): implicated via orthology, IEA based on LCP2 (Hsa)

Disease: immunodeficiency 81
A primary immunodeficiency disease that is characterized by highly variable phenotype that may include both immunodeficiency with recurrent infections, including bacterial and fungal infections, as well as autoimmune features, including autoimmune hemolytic anemia, pancytopenia, thrombocytopenia, and inflammatory bowel disease and that has material basis in homozygous or compound heterozygous mutation in the SLP76 gene on chromosome 5q33.
Identifier: DOID:0061052
Synonyms: IMD81
Parent terms: is a autosomal recessive disease; is a primary immunodeficiency disease
